Organism: Mus musculus (genes given as human orthologs)
Source: Harmonizome dataset MPO Gene-Phenotype Associations
Set type: phenotype
Association: gene-phenotype associations from phenotyping studies of knockout mice
Measurement: association by various assays depending on phenotype

Genes (35):
- HSPG2 (heparan sulfate proteoglycan 2)
- IGHMBP2 (immunoglobulin mu DNA binding protein 2)
- ADGRG6 (adhesion G protein-coupled receptor G6)
- NRG1 (neuregulin 1)
- CHST14 (carbohydrate sulfotransferase 14)
- LAMC1 (laminin subunit gamma 1)
- LPIN1 (lipin 1)
- IL6ST (interleukin 6 cytokine family signal transducer)
- PMP22 (peripheral myelin protein 22)
- ADAM22 (ADAM metallopeptidase domain 22)
- LARGE1 (LARGE xylosyl- and glucuronyltransferase 1)
- L1CAM (L1 cell adhesion molecule)
- LPAR1 (lysophosphatidic acid receptor 1)
- CLDN19 (claudin 19)
- DST (dystonin)
- BASP1 (brain abundant membrane attached signal protein 1)
- SERPINE2 (serpin family E member 2)
- ERBB2 (erb-b2 receptor tyrosine kinase 2)
- LAMA4 (laminin subunit alpha 4)
- ARSA (arylsulfatase A)
- SOX10 (SRY-box transcription factor 10)
- ERBB3 (erb-b2 receptor tyrosine kinase 3)
- EGR2 (early growth response 2)
- MAG (myelin associated glycoprotein)
- CHAT (choline O-acetyltransferase)
- LGI4 (leucine rich repeat LGI family member 4)
- MPZ (myelin protein zero)
- POU3F1 (POU class 3 homeobox 1)
- ABCD1 (ATP binding cassette subfamily D member 1)
- LAMA2 (laminin subunit alpha 2)
- PRX (periaxin)
- GJB1 (gap junction protein beta 1)
- PSAP (prosaposin)
- SCARB2 (scavenger receptor class B member 2)
- NGFR (nerve growth factor receptor)

Gene set: abnormal schwann cell morphology
any structural anomaly of the cells which form the insulating myelin sheaths of peripheral axons (Mammalian Phenotype Ontology, MP_0001106)
Link: http://www.informatics.jax.org/searches/Phat.cgi?id=MP:0001106
